Organism: Homo sapiens
Source: Probes & Drugs

Targets (5):
- CSNK1D (casein kinase 1 delta): inhibitor; biochemical pActivity 6.21
- CSNK1E (casein kinase 1 epsilon): inhibitor; biochemical pActivity 5.92
- IARS1 (isoleucyl-tRNA synthetase 1): inhibitor; biochemical pActivity 5.68
- MAPK14 (mitogen-activated protein kinase 14): inhibitor; biochemical pActivity 6.24
- NQO1 (NAD(P)H quinone dehydrogenase 1): inhibitor; biochemical pActivity 5.77

Compound: SB-245392
